Signature: StemCell_Cui05_41genes
Species: Homo sapiens
Database: GeneSigDB
Description: TableS2. Classification of NO•-downregulated Genes. Complete list of genes downregulated by NO• Genes are classified by function and fold change from control is shown. a Fold change comparing glutathione (GSH) to S-nitrosoglutathione (GSNO)-treated cells is expressed as the mean ± SE (N = 7). b Represented by more than one probe set on the microarray that reached statistical significance; each result is shown
Tissue: Stem Cell
Study organism: Human
Platform: affy_HuGeneFL
Source paper: PMID 16269079, TableS21

Genes (39):
- ADGRE5 (adhesion G protein-coupled receptor E5)
- ARL6IP1 (ARL6 interacting reticulophagy regulator 1)
- BMI1 (BMI1 proto-oncogene, polycomb ring finger)
- CCNA1 (cyclin A1)
- CCNB1 (cyclin B1)
- CCNF (cyclin F)
- CDC20 (cell division cycle 20)
- CDC25B (cell division cycle 25B)
- CDK1 (cyclin dependent kinase 1)
- CENPA (centromere protein A)
- CENPE (centromere protein E)
- CENPF (centromere protein F)
- CRYBG1 (crystallin beta-gamma domain containing 1)
- EXOSC10 (exosome component 10)
- GFI1 (growth factor independent 1 transcriptional repressor)
- HMMR (hyaluronan mediated motility receptor)
- HOXA9 (homeobox A9)
- JADE2 (jade family PHD finger 2)
- KIF22 (kinesin family member 22)
- KIF2C (kinesin family member 2C)
- KIFC1 (kinesin family member C1)
- KPNA2 (karyopherin subunit alpha 2)
- LMNB1 (lamin B1)
- MKI67 (marker of proliferation Ki-67)
- MYB (MYB proto-oncogene, transcription factor)
- NCAPD2 (non-SMC condensin I complex subunit D2)
- NCAPH (non-SMC condensin I complex subunit H)
- NFATC3 (nuclear factor of activated T cells 3)
- PLK1 (polo like kinase 1)
- PTPN6 (protein tyrosine phosphatase non-receptor type 6)
- SDC1 (syndecan 1)
- TAF5 (TATA-box binding protein associated factor 5)
- TATDN2 (TatD DNase domain containing 2)
- TOP2A (DNA topoisomerase II alpha)
- TROAP (trophinin associated protein)
- TTK (TTK protein kinase)
- TUBB (tubulin beta class I)
- UBE2C (ubiquitin conjugating enzyme E2 C)
- ZFP36L2 (ZFP36 like 2 zinc finger CCCH-type)
